PID_HDAC_CLASSI_PATHWAY
Rattus norvegicus, MSigDB C2, Enrichment Map gene sets

Note: members projected from human orthologs

Genes (50):
- Gatad2a (GATA zinc finger domain containing 2A)
- Smg5 (SMG5 nonsense mediated mRNA decay factor)
- Stat3 (signal transducer and activator of transcription 3)
- Sspo (SCO-spondin)
- Hdac2 (histone deacetylase 2)
- Nfkb1 (nuclear factor kappa B subunit 1)
- Hdac11 (histone deacetylase 11)
- Wdr77 (WD repeat domain 77)
- Prkaca (protein kinase cAMP-activated catalytic subunit alpha)
- Smad7 (SMAD family member 7)
- Sirt1 (sirtuin 1)
- Mbd3 (methyl-CpG binding domain protein 3)
- Hdac7 (histone deacetylase 7)
- Tnf (tumor necrosis factor)
- Gata1 (GATA binding protein 1)
- Mta2 (metastasis associated 1 family, member 2)
- Ranbp2 (RAN binding protein 2)
- Yy1 (YY1 transcription factor)
- Ran (RAN, member RAS oncogene family)
- Pparg (peroxisome proliferator-activated receptor gamma)
- Hdac1 (histone deacetylase 1)
- Sirt3 (sirtuin 3)
- Rbbp7 (RB binding protein 7, chromatin remodeling factor)
- Chd4 (chromodomain helicase DNA binding protein 4)
- Prmt5 (protein arginine methyltransferase 5)
- Rela (RELA proto-oncogene, NF-kB subunit)
- Hdac4 (histone deacetylase 4)
- Chd3 (chromodomain helicase DNA binding protein 3)
- Sirt4 (sirtuin 4)
- Crebbp (CREB binding lysine acetyltransferase)
- Nfkbia (NFKB inhibitor alpha)
- Hdac3 (histone deacetylase 3)
- Gata2 (GATA binding protein 2)
- Smurf1 (SMAD specific E3 ubiquitin protein ligase 1)
- Mbd2 (methyl-CpG binding domain protein 2)
- Sirt2 (sirtuin 2)
- Hdac10 (histone deacetylase 10)
- Gatad2b (GATA zinc finger domain containing 2B)
- Nr2c1 (nuclear receptor subfamily 2, group C, member 1)
- Sirt6 (sirtuin 6)
- Max (MYC associated transcriptional regulator X)
- Tnfrsf1a (TNF receptor superfamily member 1A)
- Fkbp3 (FKBP prolyl isomerase 3)
- Ncor2 (nuclear receptor co-repressor 2)
- Sap18 (Sin3A associated protein 18)
- Ube2i (ubiquitin-conjugating enzyme E2I)
- Xpo1 (exportin 1)
- Sirt5 (sirtuin 5)
- Mxd1 (max dimerization protein 1)
- Hdac8 (histone deacetylase 8)
